GO term: mitochondrial membrane organization
Species: Macaca mulatta
Database: Gene Ontology annotations
Description: A process that is carried out at the cellular level which results in the assembly, arrangement of constituent parts, or disassembly of a mitochondrial membrane, either of the lipid bilayer surrounding a mitochondrion.
Identifier: GO:0007006
Synonyms: mitochondrial membrane organisation
Parent terms: is a mitochondrion organization; is a membrane organization
Child terms with annotated genes: inner mitochondrial membrane organization (31); outer mitochondrial membrane organization (8); protein insertion into mitochondrial membrane (14)
Aspect: biological process
Evidence codes: IEA electronic annotation

Genes annotated directly: involved in, IEA (6):
- CHCHD10 (coiled-coil-helix-coiled-coil-helix domain containing 10)
- MFN2 (mitofusin 2)
- PLSCR3 (phospholipid scramblase 3)
- PRELID3B (PRELI domain containing 3B)
- SAMM50 (SAMM50 sorting and assembly machinery component)
- STARD7 (StAR related lipid transfer domain containing 7)

Further genes annotated to more specific terms (36):
- A0A5F8A0I8
- AGK (acylglycerol kinase)
- APOO (apolipoprotein O)
- APOOL (apolipoprotein O like)
- BCS1L (BCS1 homolog, ubiquinol-cytochrome c reductase complex chaperone)
- CHCHD3 (coiled-coil-helix-coiled-coil-helix domain containing 3)
- CHCHD6 (coiled-coil-helix-coiled-coil-helix domain containing 6)
- CIBAR1 (CBY1 interacting BAR domain containing 1)
- COX18 (cytochrome c oxidase assembly factor COX18)
- DNAJC11 (DnaJ heat shock protein family (Hsp40) member C11)
- G7NMJ0
- GHITM (growth hormone inducible transmembrane protein)
- IMMT (inner membrane mitochondrial protein)
- LETM1 (leucine zipper and EF-hand containing transmembrane protein 1)
- LOC717595 (metaxin-1)
- MAIP1 (matrix AAA peptidase interacting protein 1)
- MOAP1 (modulator of apoptosis 1)
- MTCH1 (mitochondrial carrier 1)
- MTCH2 (mitochondrial carrier 2)
- MTX2 (metaxin 2)
- MTX3 (metaxin 3)
- OPA1 (OPA1 mitochondrial dynamin like GTPase)
- OXA1L (OXA1L mitochondrial inner membrane protein)
- ROMO1 (reactive oxygen species modulator 1)
- SLC25A46 (solute carrier family 25 member 46)
- TAFAZZIN (tafazzin, phospholipid-lysophospholipid transacylase)
- TIMM10 (translocase of inner mitochondrial membrane 10)
- TIMM10B (translocase of inner mitochondrial membrane 10B)
- TIMM13 (translocase of inner mitochondrial membrane 13)
- TIMM22 (translocase of inner mitochondrial membrane 22)
- TIMM29 (translocase of inner mitochondrial membrane 29)
- TIMM8A (translocase of inner mitochondrial membrane 8A)
- TIMM9 (translocase of inner mitochondrial membrane 9)
- TMEM11 (transmembrane protein 11)
- TMEM126A (transmembrane protein 126A)
- TOMM70 (translocase of outer mitochondrial membrane 70)
